De Sanctis-Cacchione syndrome
Homo sapiens, Enrichr library Rare Diseases AutoRIF ARCHS4 Predictions

Set type: genes associated with a disease
Resource: https://amp.pharm.mssm.edu/geneshot/

Genes (200):
A1BG, ABCD1, ACSM5, ADCY7, AGPAT3, AGXT, AKT1, AMDHD2, ANAPC2, ANGPT4, ANXA11, AP5Z1, APOA5, ARAP1, ARHGAP45, ARHGEF1, ARHGEF11, ARPC1B, ARRB2, ATG2A, BCL9L, C1RL, C3P1, C6, C8A,
C8B, C9, CABLES1, CAMTA2, CCM2, CDC42SE1, CENPB, CERS2, CFHR2, CFHR3, CFHR4, CFHR5, CGB3, CGB8, CHD3, CIC, CLASRP, CLCN7, CLPTM1, CORO1B, CSK, CTDSP1, CYP2C8, CYP2E1, CYP4A11,
CYP8B1, DCT, DENND4B, DGKQ, DGKZ, DNM2, DPP7, DPYS, EEIG1, EML3, ERVV-2, EVL, F9, FAM53B, FMN1, FMNL1, FURIN, GAA, GAK, GIT1, GNAI2, GNB2, GNMT, GPR32, GRINA,
GRK2, GYS2, HDAC10, HLA-E, HMG20B, HP, HPR, INF2, INTS1, ITGAL, ITIH1, ITIH4, ITPK1, ITPKB, KCNAB2, LAPTM5, LENG8, LIME1, LPA, LRCH4, LRP10, MAFK, MAN2B1, MAN2B2, MAN2C1,
MAP3K11, MARK2, MAT1A, MBL2, MED15, MGAT1, MGRN1, MINK1, MITF, MLANA, MLLT6, MMP17, MTND4P20, MYO5A, MYO9B, NBEAL2, NEURL4, NUCB1, OCA2, OGFR, PACS1, PACSIN2, PCNX3, PGF, PGLYRP2,
PI4KA, PIEZO1, PLCB2, PLEKHM2, PLEKHO2, PLOD3, PLXND1, PMEL, PNPLA6, PPM1M, PPP1R9B, PPP6R1, PPP6R2, PREX1, PRKCH, RAB1B, RAB43, RAB5C, RAPGEF1, RASA3, RIN3, RNF166, RP5-966M1.6, RXRA, SART1,
SASH3, SBF1, SBNO2, SDS, SEC16A, SEPTIN9, SH3BP1, SIRPA, SLC12A7, SLC12A9, SLC16A6, SLC22A1, SLC24A5, SLC38A10, SLC4A2, SLC66A2, SOX10, ST3GAL4, STAT6, SUN2, TAOK2, TBC1D2B, TBC1D9B, TCIRG1, TDO2,
TEKTIP1, TGFB1, TLE5, TLN1, TMC6, TMEM127, TNFRSF14, TNFRSF1A, TNK2, TRANK1, TRAPPC14, TRPV2, TSC22D4, TYK2, TYRP1, UGT1A4, UPF1, USF2, WBP2, WDR81, WDTC1, WIPF1, YPEL3, ZNF316, ZSWIM8
